# thiosulfate transport

Organism: Saccharomyces cerevisiae S288C
Source: Gene Ontology annotations
Aspect: biological process
Evidence codes: IBA biological aspect of ancestor

The directed movement of thiosulfate into, out of or within a cell, or between cells, by means of some agent such as a transporter or pore.

Genes annotated directly (1):
- DIC1 (Dic1p): involved in, IBA

Identifier: GO:0015709
Synonyms: thiosulphate transport
Parent terms: is a inorganic anion transport; is a sulfur compound transport
